Relations of Homo sapiens SELENBP1 in MSigDB transcription factor motif sets, through Pathway Commons

SELENBP1 has its expression controlled by FOXA1; FOXO4; SRY.